Curated Gene Ontology annotations of one organism
Evidence codes: EXP inferred from experiment; IDA direct assay; IMP mutant phenotype; ISS sequence or structural similarity

penicillin biosynthetic process (biological process, GO:0042318)
- cefD1 (Isopenicillin N epimerase component 1): involved in, IMP PMID:8437592
- PCBC (Isopenicillin N synthase): acts upstream of or within, IDA PMID:3903520
- PCBAB (N-(5-amino-5-carboxypentanoyl)-L-cysteinyl-D-valine synthase): acts upstream of or within, ISS
- cefD2 (Isopenicillin N epimerase component 2): involved in, IMP PMID:8437592

ATP hydrolysis activity (molecular function, GO:0016887)
- ACT (Actin, gamma): enables, ISS

N-(5-amino-5-carboxypentanoyl)-L-cysteinyl-D-valine synthase activity (molecular function, GO:0050564)
- PCBAB: enables, EXP PMID:9305735; enables, ISS

deacetylcephalosporin-C acetyltransferase activity (molecular function, GO:0033813)
- CEFG (Acetyl-CoA--deacetylcephalosporin C acetyltransferase): enables, IMP PMID:1569032

isopenicillin-N epimerase activity (molecular function, GO:0045439)
- cefD1: enables, IMP PMID:8437592
- cefD2: enables, IMP PMID:8437592

isopenicillin-N synthase activity (molecular function, GO:0016216)
- PCBC: enables, EXP PMID:3839755; enables, EXP PMID:8076799; enables, EXP PMID:9841222

cytosol (cellular component, GO:0005829)
- PCBC: is active in, ISS

nucleus (cellular component, GO:0005634)
- brlA (C2H2 type master regulator of conidiophore development brlA): located in, ISS
- AbaA (Conidiophore development regulator abaA): located in, ISS

phagophore assembly site membrane (cellular component, GO:0034045)
- ATG11 (Autophagy-related protein 11): located in, ISS

vacuolar membrane (cellular component, GO:0005774)
- ATG11: located in, ISS
- PCBAB: located in, ISS; is active in, ISS

Organism: Hapsidospora chrysogena
